Transcription factor: SON (SON DNA and RNA binding protein)
Species: Homo sapiens
Database: ChEA3, GTEx co-expression library
Content: the 300 genes whose expression follows the factor's most closely across GTEx samples

Co-expressed genes (300):
SF3B1, NUP160, SREK1, TASOR2, PRP4K, BIRC6, DDX5, SNRNP200, ARID1A, SRCAP, GOLGB1, CHD4, ANKHD1, EP300, PRPF8, HNRNPH1, PPP6R3, HNRNPK, KMT2D, RBM39, NIPBL, THOC2, WDR11, SRSF11, U2SURP,
ADNP, KRIT1, NFAT5, PBRM1, ILF3, SRRM2, PIK3R4, USP34, DDX42, GCN1, TAF1, RALGAPB, VPS13C, BCLAF1, TASOR, DIDO1, CREBZF, DHX9, RBMX, BTBD7, ZKSCAN8, SETD2, ATP6V1F, PRRC2C, ACIN1,
THUMPD1, ACOT8, ZBTB40, NEK9, FUBP1, PHC3, ZNF384, SRSF6, MYSM1, GANAB, DDX39B, SCAF8, CDK13, ASXL1, TPR, ZC3H11A, UBE2M, RBM25, SIN3A, ZNF207, LRRC41, NKTR, SMAD4, SHPRH, SYNCRIP,
GON4L, METTL26, PPIG, DHX15, TXLNA, RBM26, SPICE1, CCM2, WBP2, DDX3X, SEC23IP, EP400, TFPT, MYPOP, GSK3A, ARL8A, ZBED5, CDKN2D, SENP6, BRD2, BAZ2A, NUP205, MED23, CPSF7, AFF1,
GABARAPL2, SMARCA5, NONO, CCAR1, CDK5, EIF4G2, ZSCAN12, COMMD9, MIEN1, HNRNPA3, ERCC6L2, PNN, PTBP1, ATP6V0C, SMIM29, RNF208, TRRAP, SEC24C, LAGE3, LASP1NB, SZT2, WDR6, MCM3AP, YTHDC2, DDX17,
CLK2, HUWE1, HCFC1, RAD50, FNBP4, RBX1, SIRPA, MGA, WDR35, CREB3L2, SS18, NXF1, CENPC, MRPL28, ZNF12, SRSF1, COPB1, RBM12, SFPQ, USE1, REX1BD, MON2, RYK, QRICH1, POM121,
SNN, HNRNPA0, XRCC5, MTX3, TARDBP, VPS54, RNF175, DHX38, SNAI3-AS1, BID, BABAM1, PIN1, TIA1, ADAP1, CCDC14, DDX18, PPP3R1, SETX, FKBP1B, VPS13B, NUMA1, UBXN4, ALG13, PIGO, AQR,
IPO8, SMARCE1, SUPT16H, SLTM, VIRMA, COPS9, FAM219A, TRIP11, CMC2, ARFGEF2, ZRANB2, NTNG2, POLI, PITHD1, HNRNPU, CCDC50, SLC30A5, LIN7B, FBH1, DENND4C, ZNF518A, GBF1, QTRT2, CTNNB1, SCAF11,
FSD1, SRSF7, CTDSP2, TTC1, CREBBP, MAPK3, NAA38, PPP2R2C, NOL8, RNF187, ALDH5A1, HP1BP3, CHD9, TMEM160, KMT2C, CPSF6, BAD, LUC7L2, PPP1R3F, TTC17, ZNF559, MED12, TMEM248, CHD6, MLH3,
WSB2, UROS, PNISR, METTL16, NEDD8, OSER1-DT, MATK, PRPF40A, CACNG7, POLR2B, RPN2, TRIM4, PIGX, CINP, MDC1, STK32C, BAZ1B, NUCLEOLIN, RTN3, RBBP4, GPR27, NR4A2, WRN, SMARCAD1, TXNL4A,
U2AF2, LSM14A, ETAA1, RBL2, HEATR1, KLF16, TAF2, KBTBD11, CRIPT, FAM111A, NUDT3, POLR2F, SEC31A, PPWD1, INPPL1, BLTP2, ICE2, TGOLN2, WDR73, RAB11FIP4, RAB4B, PPP4R3A, SPG11, SGTB, RBBP6,
DDA1, PRR7, MAP3K10, VSTM2B, MAP1LC3B, ZBTB26, HRAS, CDIP1, NCOR1, CD164, LRRC4, PKN2, TPRG1L, UBR5, ZNF354B, ZFC3H1, TSLIG3C, UVSSA, PCF11, RASGEF1A, PPP2R2B, UBAP2L, TRPM2, ZNF75D, C12orf76
